adult olfactory receptor neuron Or19
Drosophila melanogaster, FlyBase phenotype annotations (phenotypic class, or the anatomical structure affected)

Adult olfactory receptor neuron (ORN) that expresses Or19a and Or19b (Benton et al., 2025). Its dendrite transduces signals from antennal intermediate sensillum ai3 and it responds to terpenes (Benton et al., 2025). It innervates the antennal lobe glomerulus DC1 bilaterally, fasciculating with the antennal lobe commissure (Kaur et al., 2019). It develops from an Nba precursor (Benton et al., 2025). There are around 20 of these cells on each side (Grabe et al., 2016; Benton et al., 2025).

Identifier: FBbt:00067018
Synonyms: adult ORN Or19; odorant receptor neuron Or19; ORN (Or19a/b); ORN ai3A; ORN_DC1
Parent terms: is a antennal olfactory receptor neuron of intermediate sensillum; is a bilateral antennal lobe receptor neuron

Genes whose perturbation gives this phenotype (3):
- Orco (Odorant receptor co-receptor): Orco<2> (decreased number) PMID:38832356
- Fili (Fish-lips): Fili<CRISPR> PMID:31341080
- kug (kugelei): kug<N103-2> PMID:39055932
